Organism: Mus musculus
Source: Enrichr library MGI Mammalian Phenotype Level 4 2024
Set type: genes associated with a phenotype
Resource: http://www.informatics.jax.org/

Genes (42):
- Map3k14 (mitogen-activated protein kinase kinase kinase 14)
- Pclaf (PCNA clamp associated factor)
- Nfkbia (nuclear factor of kappa light polypeptide gene enhancer in B cells inhibitor, alpha)
- Vdr (vitamin D (1,25-dihydroxyvitamin D3) receptor)
- Pdcd1 (programmed cell death 1)
- Cd40lg (CD40 ligand)
- Il2 (interleukin 2)
- Bach2 (BTB and CNC homology, basic leucine zipper transcription factor 2)
- Ccl27a (C-C motif chemokine ligand 27A)
- Cd27 (CD27 antigen)
- Pip4k2c (phosphatidylinositol-5-phosphate 4-kinase, type II, gamma)
- Nfkb1 (nuclear factor of kappa light polypeptide gene enhancer in B cells 1, p105)
- Lgals9 (lectin, galactose binding, soluble 9)
- Gpr15 (G protein-coupled receptor 15)
- Myct1 (myc target 1)
- Traf3ip3 (TRAF3 interacting protein 3)
- Aire (autoimmune regulator)
- Stim1 (stromal interaction molecule 1)
- Tespa1 (thymocyte expressed, positive selection associated 1)
- Ikbkg (inhibitor of kappaB kinase gamma)
- Mir155 (microRNA 155)
- Cd70 (CD70 antigen)
- Cd86 (CD86 antigen)
- Il2rb (interleukin 2 receptor, beta chain)
- Marchf1 (membrane associated ring-CH-type finger 1)
- HLA-DQB1
- Zfp335 (zinc finger protein 335)
- Gmds (GDP-mannose 4, 6-dehydratase)
- Themis (thymocyte selection associated)
- Lancl2 (LanC (bacterial lantibiotic synthetase component C)-like 2)
- Ncf2 (neutrophil cytosolic factor 2)
- Thbs1 (thrombospondin 1)
- Ier3 (immediate early response 3)
- Fads1 (fatty acid desaturase 1)
- Cd1d1 (CD1d1 antigen)
- Xcl1 (chemokine (C motif) ligand 1)
- E2f1 (E2F transcription factor 1)
- Zap70 (zeta-chain (TCR) associated protein kinase)
- Sik3 (SIK family kinase 3)
- Mir125a (microRNA 125a)
- Il15 (interleukin 15)
- Foxp3 (forkhead box P3)

Set: Decreased Regulatory T Cell Number MP:0004974
